Organism: Mus musculus
Source: Alliance of Genome Resources disease annotations
Evidence codes: IEA electronic annotation

Associated genes (1):
- Rhoh (ras homolog family member H): implicated via orthology, IEA based on RHOH (Hsa)

Disease: immunodeficiency 129
A T cell deficiency that is characterized by recurrent bacterial, viral, and fungal infections beginning in the first or second decades of life and that has material basis in homozygous mutation in the RHOH gene on chromosome 4p14.
Identifier: DOID:0061094
Synonyms: epidermodysplasia verruciformis 4; epidermodysplasia verruciformis, susceptibility to, 4; EV4; IMD129
Parent terms: is a T cell deficiency; is a epidermodysplasia verruciformis
